Organism: Danio rerio
Source: ZFIN single-gene phenotypes, by affected structure or process
Aspect: biological process

Genes whose perturbation gives this phenotype (9):
- hand2 (heart and neural crest derivatives expressed 2): (disrupted) hand2<c99/c99> ZDB-PUB-070711-33
- jag1b (jagged canonical Notch ligand 1b): (decreased process quality) WT + MO3-jag1b ZDB-PUB-121005-12; (decreased process quality) jag1b<b1105/b1105> ZDB-PUB-121005-12
- mib1 (MIB E3 ubiquitin protein ligase 1): (decreased process quality) mib1<ta52b/ta52b> ZDB-PUB-121005-12
- duox (dual oxidase): (decreased process quality) duox<sa9892/sa9892> ZDB-PUB-190201-2; (decreased process quality) duox<sa13017/sa13017> ZDB-PUB-190201-2
- slco1c1 (solute carrier organic anion transporter family, member 1C1): (process quality) slco1c1<biu16/biu16> ZDB-PUB-191206-10
- gbp1 (guanylate binding protein 1): (disrupted) rj50Tg + MO1-gbp1 ZDB-PUB-210702-7
- jag1a (jagged canonical Notch ligand 1a): (decreased process quality) WT + MO4-jag1a ZDB-PUB-121005-12
- bcl2l1 (BCL2 like 1): (disrupted) WT + MO1-bcl2l1 ZDB-PUB-120430-11
- tnni1b (troponin I type 1b (skeletal, slow)): (process quality) AB + MO3-tnni1b ZDB-PUB-130722-20

Phenotype: thyroid gland development
The process whose specific outcome is the progression of the thyroid gland over time, from its formation to the mature structure. The thyroid gland is an endoderm-derived gland that produces thyroid hormone.
Identifier: GO:0030878
Parent terms: is a gland development; part of endocrine system development
